Organism: Homo sapiens
Source: DisGeNET, all sources
Class: Neoplastic Process

Score 0.3 or more (11):
ERBB2, CDH1, PTGS2, SMAD4, BAG1, SERPINB5, SOD2, ATF4, CLDN4, PTGER1, NHERF1

Score 0.1 to 0.3 (8):
- TMBIM6 (transmembrane BAX inhibitor motif containing 6)
- BRCA1 (BRCA1 DNA repair associated)
- BRCA2 (BRCA2 DNA repair associated)
- ESR1 (estrogen receptor 1)
- LMNA (lamin A/C)
- PGR (progesterone receptor)
- TP53 (tumor protein p53)
- SMUG1 (single-strand-selective monofunctional uracil-DNA glycosylase 1)

Score below 0.1, mostly text-mined (395):
VEGFA, EGFR, CCND1, CDKN2A, NOTCH1, AR, HIF1A, MUC5AC, TGFB1, PDPN, NUS1P3, FOXP3, NUS1, MIR21, CYP19A1, MKI67, MMP2, MMP9, MUC1, MYC, ABCB1, RASA1, PTTG1, TBC1D9, CD274,
SOX18, H3P10, JAG1, AKT1, XIAP, BCL2, CAV1, RUNX3, CD44, CHI3L1, CTNNB1, DHCR24, DNMT1, ENO1, FGFR1, GSTP1, CXCR2, CD82, KIT, KRAS, LOX, MCAM, MLH1, MSMB, MST1,
MT-CO2, MUC2, MUC6, NME1, PCNA, PECAM1, RB1, CCL2, CXCL12, AURKA, SYK, THBS1, TPM4, TWIST1, UGCG, BECN1, TNFRSF6B, MTA1, POSTN, KHDRBS1, SULF2, TMPRSS13, TCHP, LMLN, MIR10B,
MIR126, MTCO2P12, ABO, ACTB, ACTN4, ADH1B, ADH4, GRK2, AHR, ALDH1A1, ANXA6, NUDT2, APC, APOA1, APOC1, AQP4, AQP5, ARHGDIA, ASAH1, ATM, BMI1, BRAF, BUB1B, CASP3, CCND2,
CD1A, CD14, CD28, CD34, CD68, CDKN1A, CDX2, CEACAM5, CHUK, CMA1, CMD1B, COL4A1, COL5A1, COX5B, CLDN7, CRABP2, CST6, CSTA, CTBP1, CTNND1, CTSD, DCN, DDX5, DPEP1, EIF4E,
ERBB3, ERBB4, FBL, ESR2, ETS1, EZH2, FABP4, FABP5, FGFR2, FGFR4, FHIT, FOXF1, FOXM1, FOXO3, FMO2, FN1, NR5A2, FUT3, GATA3, GDF10, GJB2, GLI1, GLI2, GPER1, GPX3,
GPX4, GSTM1, GSTT1, GTF2H1, HGF, HIC1, HNRNPU, HOXD10, HSPA5, HSPE1, IDH1, IGF1R, CCN1, IGSF1, IL1B, CXCL8, IL17A, IRF1, IRF5, IRS1, KRT8, LAG3, LCN2, LGALS1, LGALS3,
TACSTD2, MAD2L1, MAOA, MAS1, MDM2, MGMT, MMP1, MMP11, MMP14, MPL, MSH2, MSR1, MT1E, MT1F, MXI1, MYLK, NDUFS3, NEK2, NEU1, NOP2, NOTCH2, NOTCH3, NOTCH4, TNFRSF11B, OSM,
P2RX5, SERPINE1, PAK2, PDCD1, PDGFB, SERPINF1, PFKFB4, PIK3CA, PIK3CB, PIK3CD, PIK3CG, PLAU, PLCB2, PRKCA, PRKCB, PRKD1, PRKCZ, MAPK8, PRLR, PRSS3, KLK10, PSMD10, PTHLH, PTH1R, PTK6,
PTPN11, RAC1, RAD51, RNU1-4, ROS1, RPE65, RPL17, S100A6, SATB1, SELE, ST8SIA1, SIM2, SKP2, SLC16A1, SNAI2, SMARCA4, SNAI1, SNCA, SNCG, SPP1, STAT3, STAT5A, ZEB1, TRA, TFF1,
THRA, TIAM1, TIMP1, TIMP2, TIMP3, SEC62, TYRO3, UVRAG, VASP, VWF, WNT1, CXCR4, NCOA4, ADAM12, ARID1A, LMO4, MKNK1, TP63, EIF3A, TNFSF12, TNFRSF18, HDAC3, SPHK1, SQSTM1, RGN,
NEURL1, LPAR2, CD163, SLIT2, KL, GAL3ST1, CXCL14, CHD1L, RBM39, RB1CC1, SPATA2, MRC2, WDR1, DNAJB6, NAMPT, ATP6AP2, FST, PROCR, TACC2, CTCF, POLD3, NES, KDM5B, CCL27, HPSE,
LILRB1, BRD8, CKAP4, PSIP1, MAP4K1, CNKSR2, MMRN1, KDM2A, RHOBTB2, ESYT1, PIP5K1C, CBX7, POFUT1, NUP62, SLC39A6, TNFAIP8, TES, SMR3A, DNAJC2, DKK3, PDCD4, HPGDS, MCAT, APOBEC3C, IGHV3-52,
MCTS1, NOB1, NOP53, INSIG2, CHCHD2, HSD17B12, EGFL7, DCTN4, HSD17B7, SPA17, DGCR8, TET2, NSD3, PRPF38B, ELP3, PNPO, NSUN5, SLC12A9, ACKR3, RAB25, GATAD2B, PCDH10, USP28, RHBDF1, COP1,
CDH22, SMURF2, ILRUN, DHRS11, MCPH1, VTCN1, NAA25, ADAMTS20, TET1, ITIH5, HAVCR2, NKD1, EGLN2, PRRT2, SAT2, CTHRC1, CNTROB, ACVR1C, KLB, AGR3, FBXO39, TIGIT, HSD17B13, SLC35B2, MALAT1,
TIPE3, LIN28B, MIR140, MIR146A, MIR197, MIR200B, MIR29B1, MIR29B2, MIR301A, MIR34A, TNFSF12-TNFSF13, MIR331, MIR671, C8orf17, RPL17-C18orf32, RAB4B-EGLN2, LOC102723407, LOC102724971, PERCC1, SKAP1-AS2

Disease: Invasive Ductal Breast Carcinoma
UMLS: C1134719
